# ZNF212 (zinc finger protein 212)

Organism: Homo sapiens
Source: ChEA3 tissue library, skin
Content: genes co-expressed with the factor in samples of this tissue

Co-expressed genes (300):
KCNK1 DHDH NWD2 CRB3 ZMYND19 TEX12 MPND GALR3 DEDD2 RCE1 H1-10 ELL PABPN1 UBE2Q1 OVOL1 NFKBIB GID8 HNRNPA0 RNF39 HOXA1 CDC34 PTF1A CHTOP C7orf57 TBC1D22B
IPO4 FBXW4P1 FBRSL1 BCO1 SDR9C7 SPNS1 OR14I1 PNP HOXC13 RPS24P8 GPR27 REEP4 CCNJ SOWAHA PDCD2L NHLH2 PRSS16 RPIA CH17-184J24.1 ARC OASL KRT23 HCG4 DENND1C DVL2
OVOL2 GET4 MIEF2 TNFSF9 PHF13 CCNK TAF4 ACTR3BP4 SLC4A11 FOXQ1 MAFA PLCXD1 SORD PIP4K2C ADRB2 SCX TPPP2 EMD RP11-64B16.2 IL38 CDCA4 HESX1 PELP1 EI24 AC009237.16
KB-1410C5.1 LUZP4P1 MYCT1 RP11-275F13.3 NUP62CL GADD45B AOC2 OACYLP SP6 ZNRF3 PABIR2 FRAT2 UNG SRSF9 PITHD1 TUSC1 CCK SDCBP2 AKIRIN2 INSM2 H1-0 RNF223 PLAAT1 MRPS31P2 YTHDF1
STK32C TMEM198 SLC31A2 EID2 RHNO1 HNRNPH3 ARSK JPT1 PRRG2 PLPPR5 LCE3E RPS16 IER5 LDC1P ABHD17B CLDN16 GINS2 RNASE7 NMU ZBTB39 ITPKC CLDN4 HES4 PAK4 KPNA7
RNF167 SNRPA1 UBALD1 AC012493.1 UNC5CL MIER2 AP000322.53 CH507-396I9.3 DLX5 EMC7 FOXE3 CSNK1E FUBP3 SLC25A15 HSPB8 CDC7 ZNF408 SYCN LSR TDG CTC-352P4.1 RPL27 CHERP SF3A2 HMGN1
LRFN1 NAP1L2 SURF6 ABHD16B TIPIN CGN CEP72 TUFT1 RP11-849F2.10 RP4-657E11.10 TPRN IFNL4 RPRD1B PYGO2 PREP C2CD4C RP11-118B18.3 SRSF2 SURF1 ZNF48 KLRA1P RP11-586D5.3 COQ2 CMTM8 RCC1
GSX2 VN1R69P THOC6 RP3-339A18.3 IGSF22 NALF2 MIR1199 ELAVL1 HNRNPA3 NECTIN4 H3-3A RNPS1 STRADA OSBP GLTP CLTRN DAP3P2 PA2G4P2 RASGEF1B SH3GL1 DAZAP1 VPS37B MPZL3 KCTD5 LBR
TOR2A WDR53 DUSP9 DOHH SPIN4 MYBL2 LEMD1 SNRPB SERPINB7 PAQR7 FAM241B GTPBP3 RELL2 STK35 RPL29P33 PLCXD2 KDF1 MTND3P25 KCTD8 CMIP ARL6IP6 BEX2 FRG2KP HNRNPD ATG2A
RAC3 RPS2 RCCD1 ATF3 HDAC3 MYRFL PGAM5 COIL KHDRBS1 RP11-641D5.1 YTHDC1 ENTREP3 AAMP PPP1R8 BTBD16 CCDC71 MRPL4 KBTBD8 CLDN25 XK TIGD3 ACTR3BP5 RTN4R PRMT6 BAK1
LMTK3 VANGL2 AC098614.1 THOP1 IL1RN NEUROD2 C1orf210 YTHDF2 GRK6P1 DOLPP1 COX5A RHOD HNRNPA1P33 EPOP PPP1R15A VBP1 RPEP6 DHRS11 TNRC18P1 DUSP5 MPRIPP1 DUSP8 STK24 DEFB1 TENT5B
JPT2 TAF4B IL20 TSPAN13 ANKRD30BP3 CDC50B CDCA5 CIB2 UBE2D2 ZNF296 SEPTIN14P8 OR10A3 PRSS8 TMUB1 TACSTD2 CLDN17 DCAF15 SUMO1 MAFF ADAT3 OTUD1 POLR2M PPP1R16A YDJC RFX1
